Disease: primary hypomagnesemia
Species: Rattus norvegicus
Database: Rat Genome Database disease ontology annotations
Description: A metal metabolism disorder characterized by very low serum magnesium levels often with secondary hypocalcemia with onset typically in the first months of life.
Identifier: DOID:0060879
Synonyms: familial hypomagnesemia with hypercalciuria and nephrocalcinosis; HOMG; magnesium deficiencies; magnesium deficiency; primary familial hypomagnesemia
Parent terms: is a nutritional deficiency disease; is a metal metabolism disorder
Child terms with annotated genes: renal hypomagnesemia 3 (1); renal hypomagnesemia 5 with ocular involvement (2); renal hypomagnesemia 4 (1); intestinal hypomagnesemia 1 (2); renal hypomagnesemia 6 (1); renal hypomagnesemia 2 (2); renal hypomagnesemia 7, with or without dilated cardiomyopathy (1)
Evidence codes: ISO sequence orthology

Genes annotated directly (11):
- Slc34a3 (solute carrier family 34 member 3): ISO from ClinVar PMID:16199547
- Gnb2 (G protein subunit beta 2): ISO from ClinVar PMID:25741868
- Cldn16 (claudin 16): ISO from CTD; ISO from ClinVar PMID:10390358
- Trpm6 (transient receptor potential cation channel, subfamily M, member 6): ISO from ClinVar PMID:25741868
- Lrba (LPS responsive beige-like anchor protein): ISO from ClinVar PMID:25741868
- Ptpn11 (protein tyrosine phosphatase, non-receptor type 11): ISO from ClinVar PMID:11704759
- Egf (epidermal growth factor): ISO PMID:17671655
- Fxyd2 (FXYD domain-containing ion transport regulator 2): ISO from CTD PMID:11062458
- Cnnm2 (cyclin and CBS domain divalent metal cation transport mediator 2): ISO from ClinVar
- Tars2 (threonyl-tRNA synthetase 2, mitochondrial): ISO from ClinVar PMID:25741868
- Trpm7 (transient receptor potential cation channel, subfamily M, member 7): ISO from ClinVar PMID:25741868

Further genes annotated to more specific terms (2):
Cldn19, Rragd
